Cell type: ciliated epithelial cell, uterus
Species: Homo sapiens
Database: Human Reference Atlas ASCT+B tables
Located in: stratum basalis
Organ: uterus
References: https://doi.org/10.1101/2021.01.02.425073

Gene markers (4):
EPCAM, CIMAP3, FOXJ1, TPPP3
